# Secretory transient-amplifying cell, Ileum

Organism: Homo sapiens
Source: CellMarker 2.0
Tissue: Ileum
Condition: normal

Marker genes (2):
- SOX4 (SRY-box transcription factor 4): experiment (PMID 34309190)
- STMN1 (stathmin 1): experiment (PMID 34309190)

Papers: Single-cell transcriptomics reveals immune response of intestinal cell types to viral infection. Molecular systems biology 2021 (PMID 34309190)
